Factor: ZNF282 (zinc finger protein 282)
Species: Homo sapiens
Database: GTRD 20.06
Method: at least one ChIP-seq meta-cluster of the factor in the promoter, -1000 to +100 bp from the transcription start site

Bound genes (1160):
ENSG00000244627 RPS6 ISG20 UROD SRGAP2 FNDC4 COX11 CANX AC002456.1 SIL1 LTBP4 NDUFV2-AS1 NEURL1B PGAM5 PRKCQ INCA1 STAU2 ATG3 PLEKHH2 SUMO2 ENSG00000197536 ATP5PB ZMIZ1 OCRL CDK11A
LTBR INHA DCAF6 ENSG00000273571 CTBP1 FNDC3A CNIH2 PMAIP1 NOL9 NSD2 APOC1 LCOR RFC5 ENSG00000258101 TMEM191B AKAP8 VAX2 STAG2 SLC10A3 ENSG00000269038 RFX1 RNASEH2B ROGDI ENSG00000280530 RXRA
SSR4P1 RPUSD1 SYCP2 RASSF7 SF1 NOC2L PTPN18 ENSG00000280152 CYB561 AGPAT2 PIM3 ENSG00000231170 FOXD3-AS1 NR2C2 SLC9D1 MRPL38 STX16 MDH2 TLE2 ACTN1 DDX42 THAP2 SANBR DEGS1 TMBIM1
AC064801.1 TNFRSF12A CTNNBIP1 ADARB1 CNP SAMD11 TMEM18 POP7 GPATCH3 TSPYL6 NOC2LP1 FOXD3 CELF1 CD2AP VPS37D RHOT2 LTV1 ABCD1 JADE3 TDH-AS1 RUNX1T1 ENSG00000279259 ME2 TBXAS1 USP20
PPP3CC HACL2 MEX3B ATAD2 LINC01366 ATAD3A PYGO2 BCAR1 PHF1 AC004839.2 NDST2 ZNF775 LOC124904890 GORASP2 CDKN1C TUBB ICMT-DT RPL12 SLC35D2 SLC2A4RG EHBP1L1 BTBD10 PDPR2P DCAF16 HDLBP
PIGK MARCHF10 ANTKMT MYADM PRR12 WDR73 AGO3 BICRAL SRCAP MMS22L FHL3 HK1 PPP4R3B-DT ENSG00000233058 PLAG1 ELAC1 NIN PHLPP1 DAO HSD11B1-AS1 RAB9A TRDMT1 GEMIN8 ACP5 WASL
VWA7 CFAP251 CCDC12 KPNA2 AC021016.3 TMEM201 PACSIN3 FSTL3 ATP2A3 RTN4RL2 EIF2S3 TSNARE1 REPIN1 MICAL2 ENSG00000270136 PUM2 TBPL1 ENSG00000270761 SF3A2 GCLM NMUR1 SUPT5H ENSG00000256514 GTPBP3 OBSCN-AS1
GCSH BCL2L13 ZNF428 TSSK3 NCOA4 DONSON MCRIP2 PRR5 MAP1LC3A ENSG00000267477 ENPP1 PPM1L VPS26A ERCC6L2 TEAD1 SLC12A2-DT ATN1 AC084809.1 ODC1 PHPT1 GRK4 DRC4 ENSG00000236153 TIGAR H4C12
TGOLN2 DYRK1A APOBEC3D NAB1 ENSG00000273270 FOSL2 RABGGTA H2AZ2-DT ERGIC2 EXOC3L2 BAIAP2L1 ENSG00000225880 SCAP FAT1 CERCAM RADIL SNX5 PPP4R3B ALDH4A1 ARL16 MARCHF7 ZNF22-AS1 LIN9 SNAP47 DNM2
RN7SL525P URI1 SEPTIN7 DDIT4-AS1 CYP4F3 CTBP1-DT USP24 C11orf68 SIRT5 INKA2 KIF1C TENT4A UPP2 TSPAN3 GGA2 MAD1L1 SLC43A3 DCLRE1B GPR137 ATXN2 CDC34 ENSG00000273596 WASHC2C CLEC16A NCAPG2
VPS13D MIR4690 ADNP FBXL5 ARID1B CDK5R1 TEF GIGYF2 EIF2B4 ALAD MTG1 BAMBI MRPL57 HDAC6 ENSG00000267001 BANP VAC14 NR1D2 AURKAIP1 CAPN2 USP13 ENSG00000280987 VPS4A TRIM44 GSR
HSPA4 KIF5B STRADB ANO8 SLC2A13 MAPK14 LDB1 ATXN2L MIR3667HG SLC8A2 UIMC1 AC083880.1 SEMA4C PAQR9 MED22 TICAM2 MYPOP AL118558.3 KCTD18 HOOK3 AC110285.5 ZBTB35 CBX4 TRAPPC10 WAPL
TNS2 CNNM3 MIOS ADAMTS3 MMP15 CSNK1E UVSSA MAPK8 ISYNA1 TPI1 PDE8A DPP7 RNF220 ENSG00000229970 MIER1 NR2F6 SNORD58B EOGT TSHZ1 MPP3 SLC25A4 ENSG00000249249 ASXL1 CRPPA-AS1 AMH
DNMT3B NEMP2-DT ACCS RNF170 ENSG00000215790 SSH1 ENSG00000253258 TMEM87B KIAA0232 AANAT SGO2 ABR AC009961.1 LINC00958 UHRF2 TRAF3IP2-AS1 BRD3 AC073389.1 CUEDC1 ERLIN1 MICOS10-DT C11orf98 RETREG2 COX7B METTL21A
JMJD1C RAVER2 ENSG00000261420 AC083843.2 ENSG00000271857 ENSG00000279691 TAB3 HS3ST3B1 PAXIP1 TF AC078846.1 PER1 ENSG00000279713 ENSG00000004866 TBCEL SLC35A5 NEMP2 KRAS ENSG00000251003 FAM20B MACO1 SCRIB SDK2 BAD DOCK9
ETFA SNHG16 MTCL2 ATXN1L KCNS2 STKLD1 NOL4L DNM1L ANKRD13B ZFYVE9 ACVR1 CDS1 MARCHF2 OLFM2 KBTBD2 MCAM TAB2 UBTD1 CEBPD CARHSP1 SGK3 ENTPD1-AS1 NEURL2 AL158211.3 PRICKLE3
MIR4435-2HG MAP1LC3B2 GXYLT1 SYDE2 PCSK4 RHBDL1 GOLGA8B ANXA2 GOLPH3 CLCN7 AKAP1 DVL1 CDK12 MEX3D DDX51 CSNK1G2 ENSG00000263884 ATF7 AC022364.1 CHTF18 RETREG3 ENSG00000253720 DNAJC27 MIR4734 SNAP23
AC005920.1 MICOS10 ASIC4 NBPF25P PDXK CLOCK SLC35G1 TPR AC024651.2 MRO ENSG00000228323 DNAJC5 PERP JAK1 HDAC4-AS1 DESI2 RPS11 LENEP ORAI3 LMBR1 NUP153 ENSG00000257303 ENSG00000263212 ARRDC1 WDR77
TACC1 CDKN2C FAM131A MIB2 INTS11 C11orf21 DDX59 CNPPD1 KIF18B FAM111A ENSG00000244239 SMG7-AS1 NDUFB2-AS1 SNX9 AP2A2 CCDC47 ENSG00000231770 NR6A1 SCAMP5 NOC4L CTSZ SKA3 ENSG00000260774 CRELD1 ELAVL1
PDCD4 TMEM11 G0S2 CDK14 TRIM6 STIM1 LARGE2 APOBEC3B TMEM64 TLCD4 KAZALD1 FGFR3 DARS1 CCDC57 TNIP2 STK4-DT WDR37 SPEN LINC01029 KLF10 ENSG00000267699 ENSG00000198106 CDK17 MTCL1 SLC39A3
PLEKHJ1 TUBA3FP CARHSP1-DT TECPR2 PRSS16 IBA57 UGP2 MAPK6 ENSG00000226944 FSIP1 BCAP31 FAM53A AL627171.1 ENSG00000265028 AL662844.4 ZNF236 MMS19 JADE2 IRF2BP1 PAXIP1-DT ZNF513 TIPIN GCLC ENSG00000249494 PCGF3
ZBTB14 DOC2A CTDSP2 ENSG00000272822 NFIA-AS1 HBE1 ORAI1 TMSB10 TPRKB ARPC4-TTLL3 ZNF653 ENSG00000159216 GLCE NDUFB2 PTGS1 ATP13A3 DAAM1 AKAP11 ZYG11B CYTH4 ENSG00000272969 ITM2C FGD4 KIF13A NFE2L2
HCG27 NEDD4L CCNJ PLEKHG4 FOXK2 ENSG00000227775 ENSG00000260018 PROS1 YBX1 MIR378A GPHRA RNF167 HMGB3P22 CADM1 PTGES2 ENSG00000279799 GNB1 AL691432.2 VEZF1 ENSG00000257135 RPL7A TATDN2 GPBP1 CCDC127 DPP9
ADGRL1 RNF19A NME3 ENSG00000230530 IGF2BP3 C8orf82 ENSG00000230185 HNRNPU UBR3 DMXL1 LRRC28 AURKA MAP7D1 HPF1 LSM14B MIDEAS HDAC10 LIN28B OTUB2 ENSG00000232412 PLEKHH3 TFEB U2SURP EIF4A3 NCOA2
MATR3 SYNGR2 STARD3 ZMIZ1-AS1 LOC105379327 BAX MPC2 AC009570.1 SUPT4H1 TLCD4-RWDD3 ARPC1B HIP1 ARHGAP21 IRF1 AC007527.1 RRP1B SLC29A1 KDELR3 PPP1R14A HES2 RPL6 PKIA DPYD RARA ZNF671
HMGA1 KCNH5 ZNF106 YWHAH WNK2 FHL1P1 TUBGCP5 FLNA MAK16 DDHD2 DRAP1 BCAP29 BMI1 SMG5 MAFG CS ENSG00000272894 TNS2-AS1 RRM2 SEPTIN2 CDKL1 MIR638 PIK3R3 ENSG00000255872 CXCL2
AKTIP SLC71A3P ZNF395 ZNF346 EIF1 NEDD1 TMEM198 PRDX1 POU2F2 GSE1 SELENOV WNK4 ENSG00000244513 KLK1 CLSTN1 SIPA1 SNX17 MED8 EGFL7 SACK1A AC104564.4 SPDL1 SP1 RNU6-218P SENP5
PHF19 FAM135A RAD50 WHRN ZNF706 CCDC91 AKAP1-DT PSMA6 ATF7-NPFF THEM4 ADSS1 SHB APLP2 ARF3 AC008115.1 AC073314.1 PANX2 ENSG00000272916 PKM TSG101 MAU2 UTP4 SNORA57 MCUB TADA3
LINC02593 GNAO1-DT SLC44A1 LINC02569 CLCF1 PEX10 RUMY1 SOCS3 ZZZ3 CHMP2A CCT8 MYO1C ARID3A NAPRT DIRAS1 HMG20A ENSG00000260992 NFIB MNT RHCE ZDHHC8 RPL17-C18orf32 AP001437.1 Y_RNA MYL5
NOTUM CFL1 LMNTD2 ARPC4 VSTM4 FBXO6 CCDC159 ODR4 ISLR2 PRKACA RBM39 PCBD2 CREM TMC5-AS1 CTSA PGRMC2 PHF3 PAQR9-AS1 BCORL1 GLIPR2 PTGES2-DT RPL17 SMAD2 LIMS1 ENSG00000267334
PLEKHA1 PTPN11 ID2-AS1 OBSL1 RAB6B GNB1-DT RFK ZNF276 TAL1 ANKRD12 ENSG00000265008 SEPTIN7-DT PTPN4 POLR1G MAML3 ENSG00000278982 EIF5 ENSG00000265888 ENSG00000255432 UCP2 STX16-NPEPL1 MANBAL RN7SL2 CAST NFE2
ZNF268 TMEM229B DZIP3 LYL1 TMEM132A MYH10 SURF4 FAM199X REV3L ADO DICER1 RUNX2 KLF3 RNF157 APLP1 COMT MAPK8IP3 UBE2O LOC100422399 IER2 IL5 TMEM79 LOC115308161 PSMD5 CISD3
GNAO1 HGS OR51B5 H1-9P OFD1 TUBG1 TRAJ23 MARCHF6 ANKRD28 HEMK1 AC134682.1 NLRP1 ZNF510 ANK1 KLHL17 CCNT1 TRAK2 TFDP1 DLGAP4 C2CD2L QSER1 ENSG00000272410 WASL-DT TUBB2A ENSG00000246889
ZDHHC7 IL11 FOXRED2 CHIC2 UBR5 STK4 STK32B GUK1 AP5B1 PROKR1 DKKL1 ARID1A KIF1B LIG4 AC145285.3 CLTA NOP14 ENSG00000247317 RNVU1-26 PPP5D1P TMPO APOBEC3C AP000640.1 NPTN PTEN
PRRT2 TCP11L1 FAM76A MIR2113HG JUP SZT2 ENSG00000230084 PISD MLST8 FABP5P3 RAD23B HBG2 TRIM28 MAZ AP3M2 WDR38 TMEM191C MTIF2 TBCD CHAF1A ABHD13 CERS2 TFR2 QKI LCORL
SSBP3 AC114489.1 NAA35 NPHP3-AS1 ENSG00000264538 ANPEP NPHP3 RUFY3 IL1R1 SMG7 CIP2A NES CSTF1 AL359397.1 CPTP TRIM6-TRIM34 TEX38 CTXN1 DICER1-AS1 ESRRA USP39 WAPL-DT ARC PTOV1-AS1 ZFP30
USP54 DDIT4 RAI14 ACTB DHDDS BMP1 AHI1 CHTF8 HISLA LINC01399 MPC1 MICU2 RHPN2 PTGR3 RALGDS KMT2C ADRA2B BCOR C1RL-AS1 CALM3 PLAU ZFC3H1 NR4A1 MBTPS1 MYO18A
SLC25A11 ENSG00000279744 LOC100419928 USP40 CHCHD7 TM2D3 DCUN1D2 TPD52 ZNF641 DEDD IGSF11 MEF2A NAT14 ENSG00000255073 ENSG00000272086 DNAJB2 SFXN5 GET4 RTN4R PTGER2 QRICH1 ENSG00000255136 REPS1 TESC SUMO3
AC103724.3 FEV ENSG00000198948 ENSG00000257065 SOCS2-AS1 TNNT1 AP4B1 ATPAF1 PRKAR2B SACM1L SEMA7A LINC02281 ENSG00000224157 DAZAP1 RNF207 PTPMT1 ENSG00000204060 SMYD2 FAM111A-DT THOC1 LRSAM1 HMX3 AC015802.4 ENSG00000258285 SEC62
AL133343.1 EHD1 ENSG00000266950 AL133372.2 ANKRD40 AL023806.1 MAPK8IP2 SH2D7 CSKMT SELENOS CCND1 PUF60 TMC6 C1RL MAP2K2 PPCDC RAB3B VDAC3 ST7-OT4 XPC IST1 RNF146 NIPSNAP3B AGFG2 LPCAT1
RNF130 AC009133.4 NIPSNAP3A FIBP WNT11 SOCS2 FNIP2 RIN1 YPEL1 CYRIB H4C11 CD68 BRPF1 REEP6 FBXW11 ANKS1B FSCN1 DNAJC27-AS1 SYCE1L ZYG11A BZW1 HSD17B8 AC019349.1 POMGNT2 TPTEP1
APOC1P1 ZBED11 PTPRN GGNBP2 PER3 CHPF ANKFY1 LAMP1 CCDC6 ZFP91 AP003419.3 LOC105369167 VPS9D1 ENSG00000260572 LPXN XK ENSG00000279140 CCDC136 PAFAH1B3 PTOV1 NOSIP PDIA2 ZCCHC2 PEX1 ELOVL1
ARHGEF12 FASN SDHA UBE2I-AS1 ENSG00000273015 PNMT STXBP4 P2RX6 HIPK2 LINC01128 IREB2 MGME1 AP000547.3 RPS19 WASHC2FP SUGP1 ICMT LOC101927657 CLTB APBA2 RAB26 AVPI1 ENSG00000237879 BNIP3 KIAA1191
ERCC6L2-AS1 SHLD2 SLC12A2 STYXL1 ACVR2B EXOSC6 ZNF83 GRIK4 ACTN1-DT SLC40A1 AFG3L2 TRAPPC2 RC3H2 TMEM145 AAAS MXI1 SLC36A4 FGD5-AS1 TTC23 DHRS4L2 IBA57-DT UBTF LOC124906712 MICALL1 NHSL3
ADAP1 CTDSP1 UBE2E3 PURA RILP NRBP2 DENR ENSG00000196605 BEND3 IMPDH1 PPP1R13L CRK RPS7 ENSG00000258038 MANSC1 SLC25A10 LUC7L2 AL139286.2 MKRN2 TAS1R1 HSF2BP TGIF1 SYNM STRIP1 ARHGEF19
MAST3 NAA60 PDGFA AC093503.1 TMEM183A ENSG00000238045 ZFP36L2 AL392046.1 NCAPG HLA-DMA AKT3 MAPK6-DT EP400 DCTN2 HDAC4 DPP9-AS1 HSPA9 NFIC NIFK MINDY4 BRD2 ADRM1 ANKRD31 TMEM131L SMAD3
ENSG00000271380 ENSG00000259347 KLLN ZBTB12 FERMT3 RBM48 TRPM7 PRKCQ-AS1 RCL1 CLDN6
